PMC7592539-12885 2020 7456 MOESM4 ESM.xlsx-Sup TableS3 LMS Del Genes Conf-7Q36 1 TP63
Homo sapiens, Enrichr library Rummagene transcription factors

Study: PMC7592539
Set type: gene sets mined from supplementary tables of open-access papers
Resource: https://rummagene.com/

Genes (63):
- VIPR2 (vasoactive intestinal peptide receptor 2)
- FASTK (Fas activated serine/threonine kinase)
- PAXIP1 (PAX interacting protein 1)
- KMT2C (lysine methyltransferase 2C)
- CHPF2 (chondroitin polymerizing factor 2)
- LRRC61 (leucine rich repeat containing 61)
- ABCF2-H2BK1 (ABCF2-H2BK1 readthrough)
- TMEM176B (transmembrane protein 176B)
- ASIC3 (acid sensing ion channel subunit 3)
- GALNT11 (polypeptide N-acetylgalactosaminyltransferase 11)
- GIMAP5 (GTPase, IMAP family member 5)
- ZNF746 (zinc finger protein 746)
- AGAP3 (ArfGAP with GTPase domain, ankyrin repeat and PH domain 3)
- NUB1 (negative regulator of ubiquitin like proteins 1)
- CNPY1 (canopy FGF signaling regulator 1)
- LMBR1 (limb development membrane protein 1)
- RARRES2 (retinoic acid receptor responder 2)
- GBX1 (gastrulation brain homeobox 1)
- ASB10 (ankyrin repeat and SOCS box containing 10)
- NOM1 (nucleolar protein with MIF4G domain 1)
- SLC4A2 (solute carrier family 4 member 2)
- KCNH2 (potassium voltage-gated channel subfamily H member 2)
- AOC1 (amine oxidase copper containing 1)
- TMEM176A (transmembrane protein 176A)
- GIMAP4 (GTPase, IMAP family member 4)
- ZNF467 (zinc finger protein 467)
- TMUB1 (transmembrane and ubiquitin like domain containing 1)
- NCAPG2 (non-SMC condensin II complex subunit G2)
- GIMAP6 (GTPase, IMAP family member 6)
- ACTR3B (actin related protein 3B)
- GIMAP1 (GTPase, IMAP family member 1)
- REPIN1 (replication initiator 1)
- CRYGN (crystallin gamma N)
- DYNC2I1 (dynein 2 intermediate chain 1)
- GALNTL5 (polypeptide N-acetylgalactosaminyltransferase like 5)
- ZNF775 (zinc finger protein 775)
- GIMAP7 (GTPase, IMAP family member 7)
- WDR86 (WD repeat domain 86)
- RBM33 (RNA binding motif protein 33)
- EN2 (engrailed homeobox 2)
- NOS3 (nitric oxide synthase 3)
- ABCF2 (ATP binding cassette subfamily F member 2)
- ESYT2 (extended synaptotagmin 2)
- CDK5 (cyclin dependent kinase 5)
- DNAJB6 (DnaJ heat shock protein family (Hsp40) member B6)
- KRABD3 (KRAB domain containing 3)
- SMARCD3 (SWI/SNF related BAF chromatin remodeling complex subunit D3)
- RHEB (Ras homolog, mTORC1 binding)
- ATP6V0E2 (ATPase H+ transporting V0 subunit e2)
- ZNF777 (zinc finger protein 777)
- GIMAP8 (GTPase, IMAP family member 8)
- ATG9B (autophagy related 9B)
- PTPRN2 (protein tyrosine phosphatase receptor type N2)
- HTR5A (5-hydroxytryptamine receptor 5A)
- ABCB8 (ATP binding cassette subfamily B member 8)
- UBE3C (ubiquitin protein ligase E3C)
- XRCC2 (X-ray repair cross complementing 2)
- RNF32 (ring finger protein 32)
- PRKAG2 (protein kinase AMP-activated non-catalytic subunit gamma 2)
- INSIG1 (insulin induced gene 1)
- SHH (sonic hedgehog signaling molecule)
- MNX1 (motor neuron and pancreas homeobox 1)
- DPP6 (dipeptidyl peptidase like 6)
